Organism: Homo sapiens
Source: miEAA, NPInter precursor

microRNAs (3):
hsa-mir-26a-1 hsa-mir-181c hsa-mir-181d

microRNA set: USP7
